Transcription factor: EHF (ETS homologous factor) (part 1 of 5)
Species: Homo sapiens
Database: UniBind robust binding sites
Method: ChIP-seq peaks with a well-placed motif match, within 1000 bases of a transcription start site; from most of the collection's experiments

Genes with a site, most supported first (11354):
KTI12, AL445685.1, ENSG00000285839, ENSG00000140650, TMEM186, GRB7, WIPF2, ZBTB47, TTC14, TTC14-DT, WDR55, AURKAIP1, MORN1, RER1, DDOST, ID3, LYPLA2, GALE, DHDDS, TMEM222, SRSF4, EIF3I, TMEM234, NCDN, KIAA0319L,
SNIP1, SMAP2, ZNF684, ZMYND12, PPCS, SCP2, TM2D1, ZRANB2, ZRANB2-DT, DR1, ENSG00000223745, SLC35A3, AC118553.1, ENSG00000283761, ST7L, CAPZA1, VTCN1, CDC42SE1, GABPB2, SLC25A44, ENSG00000288835, GPATCH4, METTL25B, ISG20L2, MRPL24,
F11R, BLZF1, NME7, FMO4, MR1, SMG7, SMG7-AS1, ATP2B4, PPP1R15B, ENSG00000288934, UTP25, MIA3, TRIM11, AL139288.1, ENSG00000289377, RBM34, ENSG00000289114, HEATR1, TFB2M, CNST, DCLRE1C, MINDY3, DDX21, KIF11, ENTPD1-AS1,
ZNF518A, AC021037.1, ENSG00000288844, ENSG00000166272, WDR11, WDR11-DT, PTPRE, BET1L, RIC8A, IRF7, TSSC4, SLC67A1, CARS1, AC108448.3, SMPD1, TAF10, TMEM9B, ENSG00000254860, ENSG00000289518, HPS5, GTF2H1, PEX16, TIMM10, CPSF7, SDHAF2,
ENSG00000256591, TMEM258, FEN1, MIR611, INCENP, AP002793.1, B3GAT3, UBXN1, TTC9C, HNRNPUL2, HNRNPUL2-BSCL2, OTUB1, PRDX5, TRMT112, ENSG00000290061, FIBP, SF3B2, DPP3, ENSG00000255517, RPS3, SNORD15A, INTS4, ENSG00000287245, C11orf52, FYRD1,
KDM5A, CCDC77, ENSG00000269968, ZNF384, ENSG00000289303, PTPN6, EMG1, PHB2, ENSG00000290146, ETV6, PYROXD1, IPO8, AC012673.1, PUS7L, IRAK4, CCNT1, DDX23, DAZAP2, MYG1, MYG1-AS1, SMUG1, DNAJC14, TMEM198B, GIHCG, MON2,
TMBIM4, ENSG00000228144, CRADD, PGAM1P5, TDG, UQCC6, ENSG00000288744, SART3, ARPC3, ATXN2, ATXN2-AS, PTPN11, SUDS3, LOC124903031, DIABLO, CHFR, ENSG00000236617, HSPH1, BRCA2, ZAR1L, MTRF1, COG3, ARHGEF7, AL353704.1, ADPRHL1,
RNASE7, SUPT16H, LOC107984643, MRPL52, BCL2L2, BCL2L2-PABPN1, GMPR2, NEDD8, NEDD8-MDP1, TINF2, ENSG00000289979, G2E3, PSMA6, KLHL28, TOGARAM1, ERO1A, SLC39A9, ERH, PTGR2, ENSG00000258653, FCF1, AREL1, GTF2A1, GTF2A1-AS1, UBR7,
GON7, ENSG00000279140, EMC7, PGBD4, AQR, CDIN1, C15orf62, UBR1, MAPDA, LCMT2, USP8, PIGB, PIGBOS1, AC018904.2, ENSG00000273721, SNX1, CIAO2A, TRIP4, CLK3, AC100835.1, RNU6-380P, SEMA4B, VPS33B, VPS33B-DT, ENSG00000284946,
AC068831.6, CHD2, MIR3175, SNRPA1, SNRPA1-DT, MRPL28, CIAO3, TBL3, ENSG00000277602, PDPK1, KCTD5, ENSG00000279901, LOC101929566, HMOX2, NMRAL1, NUBP1, ENSG00000289073, UQCRC2, AC092119.2, ENSG00000262587, LCMT1P1, CLN3, ENSG00000261832, RABEP2, PPP4C,
CD2BP2, ENSG00000260219, PHKG2, ZNF668, ZNF646, ATP6V0D1, ATP6V0D1-DT, WWP2, PSMD7, PSMD7-DT, MON1B, DYNLRB2, ENSG00000259867, COTL1, VPS53, TRPV3, EMC6, TAX1BP3, PFN1, GPS2, BORCS6, RPL26, ENSG00000263809, ENSG00000288750, MIEF2,
SMCR8, TOP3A, PEX12, PIGW, MYO19, MRM1, AATF, RPL19, VPS25, PTGES3L-AARSD1, RUNDC1, PTGES3L, GPATCH8, NMT1, DCAKD, ENSG00000289729, TOB1, TOB1-AS1, MBTD1, UTP18, AKAP1, AKAP1-DT, SMARCD2, ENSG00000264057, PGS1,
USP36, SLC38A10, ACTG1, ENSG00000289182, CCDC137, OXLD1, HGS, ARL16, CYBC1, AC132938.6, MYL12B, MYL12-AS1, MPPE1, AP001269.4, RIOK3, RMC1, LAMA3, INO80C, ENSG00000267140, ENSG00000289891, ARK2N, CXXC1, ATP8B1-AS1, AC090409.1, VPS4B,
HSBP1L1, RNF126, PTBP1, SBNO2, CIRBP, ENSG00000288906, NCLN, YJU2, ENSG00000280247, DPP9, ARHGEF18, ENSG00000267852, ENSG00000283108, FBXL12, WDR83OS, ENSG00000269590, FAM32A, AP1M1, AC020911.3, USE1, ARRDC2, COPE, DDX49, SUGP1, MAU2,
GATAD2A, TSSK6, NDUFA13, ENSG00000258674, ENSG00000259242, ATP13A1, CEP89, FAAP24, ENSG00000289378, ZNF529, ZNF529-AS1, ZNF570, ZNF569, CATSPERG, RPS16, SHKBP1, RAB4B, ENSG00000171570, RPS19, ZNF284, ZNF180, CLASRP, TRAPPC6A, BLOC1S3, VASP,
OPA3, QPCTL, SNRPD2, NOP53, PIH1D1, RRAS, PPP2R1A, ZNF528, ZNF528-AS1, ZNF701, ZNF160, ZNF525, LENG9, AC010327.5, AC010327.7, EPN1, AC008735.2, ZNF787, ZNF460, ZNF460-AS1, ZNF416, RPS5, MIR4754, ZBTB45, NOL10,
RN7SL832P, SMC6, GEN1, WDR43, YIPF4, RASGRP3, STRN, RMDN2, PPP4R3B-DT, PPP4R3B, RAB1A, ACTR2, ENSG00000273763, SPRED2, C1D, AAK1, SNRNP27, SPR, TPRKB, ZNF514, ZNF2, ENSG00000289685, SNRNP200, COX5B, GCC2,
TMEM87B, CHCHD5, NIFK, UGGT1, ENSG00000289982, STAM2, AC079790.2, ACVR1, UPP2, CIRSR, SCRN3, IFT70B, ITGAV, CYP20A1, ENSG00000289294, SMARCAL1, ENSG00000235042, ARPC2, RNF25, STK36, ANKZF1, ATG9A, SP110, SP140L, SP100,
ATG16L1, ANKMY1, DUSP28, SLC52A3, SNRPB, UBOX5, FASTKD5, ITPA, ENSG00000289494, TRMT6, MCM8, ENSG00000286235, FERMT1, SLX4IP, SNRPB2, AL034428.1, NXT1, Y_RNA, TRPC4AP, EIF6, CPNE1, RBM12, SCAND1, SNHG17, LPIN3,
YWHAB, AL008725.1, STK4, STK4-DT, PIGT, DPM1, MOCS3, NKAIN4, ARFGAP1, PTK6, TIAM1, CFAP298, CFAP298-TCP10L, ITSN1, CRYZL1, SLX9, LINC01547, UBE2L3, YDJC, PPIL2, SNRPD3, GUCD1, GGT1, PRR14L, DEPDC5,
MYH9, EIF3D, GGA1, PICK1, CSNK1E, ADSL, ENSG00000284431, GTSE1, GTSE1-DT, TADA3, ARPC4, ARPC4-TTLL3, TTLL3, RPL32, EAF1, METTL6, ULK4, ENSG00000236869, KIF9, KLHL18, P4HTM, LOC124909376, GPX1, NPRL2, CYB561D2,
ENSG00000272104, RPL29, GNL3, PBRM1, RFT1, ENSG00000174840, AC092418.2, SUCLG2, SUCLG2-DT, TMF1, NSUN3, DHFR2, RPL32P3, ATP2C1, TOPBP1, ENSG00000291042, RNF7, ENSG00000285558, SLC33A1, ENSG00000284952, LOC105374174, PLD1, NCBP2, NCBP2AS2, TMEM175,
GAK, SLBP, ENSG00000249673, BOD1L1, MIR5091, AC110790.1, PGM2, TLR6, TMEM33, ENSG00000249771, UTP3, SEC31A, ZGRF1, LARP7, LINC02615, MGST2, FBXW7, MIR4453HG, MIR4453, TMEM154, GALNT7, GALNT7-DT, EXOC3, ENSG00000221990, ENSG00000188002,
SDHAP3, MED10, ENSG00000287031, AC008875.1, C5orf34, AC114956.1, SMIM15, ENSG00000251279, LUCAT1, ARB2A, ARB2A-DT, AC009126.1, GIN1, PPIP5K2, EPB41L4A-AS3, TMED7, TMED7-TICAM2, RAPGEF6, RAD50, ZCCHC10, ENSG00000287054, HARS2, HARS1, ZMAT2, DELE1,
FBXO38, ENSG00000247199, TCOF1, RPS14, LOC124900203, SLU7, AC091820.2, ATP6V0E1, LMAN2, LINC01962, ENSG00000250222, RIPK1, ENSG00000272277, PRP4K, AL138831.1, SLC35B3, ENSG00000285219, C6orf62, LINC02828, ENSG00000288851, H2BC11, PPP1R11, LINC02569, ABCF1, ENSG00000290047,
MRPS18B, PPP1R10, CLIC1, SKIC2, NELFE, VPS52, RPS18, C6orf89, ENSG00000229559, MAD2L1BP, CENPQ, MMUT, PHIP, AL356776.2, SNX3, ENSG00000286562, TBPL1, LOC128092253, MTFR2, VTA1, NMBR, STXBP5-AS1, DCPH1, RMND1, PDCD2,
GPR146, EIF2AK1, RPA3, UMAD1, ENSG00000283549, ENSG00000227014, ENSG00000196295, GARS1, VPS41, POLM, RHBDD2, STYXL1, MDH2, MTERF1, LOC112267986, CCZ1P1, ENSG00000284707, PDAP1, BUD31, ZNF394, ZKSCAN5, ZKSCAN1, TSC22D4, DNAJC2, PSMC2,
ENSG00000228393, CBLL1, CBLL1-AS1, TNPO3, TPI1P2, CYREN, AC083862.3, AC015987.1, MTPN, ABCB8, CHPF2, MTMR9, AF131216.4, NUDT18, BIN3, BNIP3L, SDAD1P1, TRIM35, PTK2B, IKBKB, IKBKB-DT, ATP6V1H, VCPIP1, C8orf44-SGK3, ARFGEF1,
ARFGEF1-DT, RBIS, VPS13B, VPS13B-DT, YWHAZ, ENSG00000250929, SLC25A32, DCAF13, EIF3H, UTP23, TAF2, AP005717.2, C8orf76, ATAD2, NTAQ1, NDUFB9, TATDN1, CYRIB, NDRG1, GLI4, NFIB, RPS6, CAAP1, DCAF12, PIGO,
PIGO-AS1, CLTA, FRG1HP, IDNK, QNG1, TUT7, ZNF169, LINC02603, ERCC6L2-AS1, ERCC6L2, PGAP4, RNF20, RABEPK, URM1, TTF1, GTF3C5, LOC105376306, TAF1, CCNL2, MRPL20-AS1, CDK11B, FO704657.1, CDK11A, ENSG00000227775, FAAP20,
TPRG1L, AL513320.1, WRAP73, LRRC47, C1orf174, LINC01134, KCNAB2, RNF207, ENSG00000226944, PLEKHG5, CAMTA1, ENSG00000237436, RERE, ENSG00000232912, ENO1, ENO1-AS1, UBIAD1, DHRS3, AC254633.1, ENSG00000288927, TMEM51, TMEM51-AS1, DNAJC16, DDI2, TMEM82,
FBLIM1, EPHA2, ENSG00000227959, SZRD1, LINC02783, RCC2, ENSG00000290096, ENSG00000158747, TMCO4, MUL1, EIF4G3, LINC00339, LINC01635, ENSG00000289694, CDC42, ENSG00000285752, HNRNPR, RPL11, FUCA1, PNRC2, SYF2, AL031432.4, ENSG00000284657, RSRP1, AL031432.3,
SH3BGRL3, HMGN2, RPS6KA1, ENSG00000289452, PIGV, SFN, SYTL1, WASF2, RPA2, MED18, PHACTR4, SNHG12, SNORA44, SNORA16A, TAF12, ENSG00000229388, AL009181.1, MATN1-AS1, LAPTM5, HDAC1, RBBP4, TSLIG1, AK2, PHC2, ENSG00000233246,
ZSCAN20, SMIM12, ADPRS, TRAPPC3, MIR6732, MANEAL, MTF1, SF3A3, UTP11, RHBDL2, NDUFS5, RNU7-121P, CAP1, ZMPSTE24, ENSG00000259943, NFYC, EBNA1BP2, CFAP57, MIR6733, AL139289.3, CDC20, ELOVL1, ENSG00000288772, DPH2, CCDC24,
RNU5E-6P, TOE1, MUTYH, MMACHC, CCDC163, TMEM69, KLHL27, MKNK1, EFCAB14, PDZK1IP1, STIL, FOXD2, CDKN2C, FAF1, OSBPL9, NRDC, TXNDC12, ORC1, PRPF38A, ZYG11B, CPT2, NDC1, YIPF1, TCEANC2, TMEM59,
MIR4781, TTC22, MIR4422HG, TACSTD2, LOC101926907, ENSG00000290013, NFIA, ATG4C, ITGB3BP, EFCAB7, ROR1-AS1, DNAI4, MIER1, ENSG00000289394, RPF1, CTBS, ENSG00000284882, ZNHIT6, GTF2B, GBP2, BCAR3, MIR760, AL049796.1, DNTTIP2, AGL,
TRMT13, SASS6, RTCA, ENSG00000224616, EXTL2, AC104506.1, RNPC3, RNPC3-DT, PRMT6, TAF13, PSMA5, CYB561D1, GNAI3, ENSG00000290117, AMPD2, AHCYL1, STRIP1, LOC105378895, HIPK1, HIPK1-AS1, TRIM33, NRAS, SLC22A15, MAN1A2, WDR3,
GDAP2, RNA5SP56, PHGDH, ZNF697, SEC22B, ENSG00000290121, POLR3C, RNF115, ENSG00000244619, TXNIP, HJV, RNVU1-21, MIR5087, MRPS21, TARS2, ENSG00000203804, ENSG00000289457, MCL1, LOC107985203, GOLPH3L, LYSMD1, ENSG00000163156, ZNF687, ZNF687-AS1, TUFT1,
AL365436.2, SNX27, THEM4, LCE3E, LCE3D, S100A9, ENSG00000238279, S100A6, S100A2, INTS3, LOC101928059, CRTC2, TPM3, UBAP2L, LTAP1, HAX1, PMVK, AL451085.1, FLAD1, DPM3, TRIM46, KRTCAP2, MUC1, FDPS, DAP3,
YY1AP1, GON4L, SYT11, RIT1, KHDC4, RXFP4, LMNA, TMEM79, SMG5, BCAN-AS2, HDGF, PYHIN1, IFI16, ENSG00000290105, PIGM, COPA, NCSTN, USF1, ENSG00000289121, DEDD, UFC1, NDUFS2, MIR5187, ENSG00000289141, RGS4,
NUF2, RGS5, LOC127814295, TMCO1, ENSG00000224358, SFT2D2, ATP1B1, SELL, FIRRM, METTL18, SCYL3, AL021026.1, VAMP4, PIGC, Z97198.1, KLHL20, ZBTB37, GAS5, RABGAP1L, KIAA0040, ENSG00000273062, AXDND1, TOR1AIP1, AL353708.3, ENSG00000232096,
RNASEL, DHX9, ENSG00000287808, NCF2, RGL1, ARPC5, EDEM3, IVNS1ABP, ENSG00000273004, GS1-204I12.4, PLA2G4A, BRINP3, BRINP3-DT, RGS2, GLRX2, DENND1B, DDX59, DDX59-AS1, TIMM17A, RNPEP, SNRPE, MDM4, RBBP5, TMCC2, IKBKE,
AC244034.2, CD46, PLXNA2, ENSG00000231648, MIR205, C1orf74, HHAT, LINC00467, ENSG00000287033, PPP2R5A, RN7SKP49, FBXO28, NVL, SRP9, MIR6741, PYCR2, ENSG00000255835, ENSG00000270598, ACBD3, LOC124904530, ZNF678, JMJD4, SNAP47, ARF1, IBA57,
GNPAT, FSAF1, SPRTN, EXOC8, LINC01745, AL360006.1, KCNK1, ENSG00000289305, COA6, COA6-AS1, ENSG00000282097, LINC01132, LNCATV, ENSG00000258082, ARID4B, GGPS1, TBCE, LOC124904559, B3GALNT2, LGALS8, LGALS8-AS1, LOC105373223, ZNF670-ZNF695, ZNF670, LARP4B,
GTPBP4, AL359878.1, LINC02662, AL513303.1, AL355303.1, TASOR2, KIN, ATP5F1C, TAF3, ENSG00000236420, USP6NL, USP6NL-AS1, UPF2, CDC123, NUDT5, ENSG00000237470, RPP38, RPP38-DT, PTER, MLLT10, ENSG00000279029, PDSS1, SELENOOLP, ENSG00000279212, MASTL,
YME1L1, ARHGAP12, ITGB1, ITGB1-DT, NRP1, ENSG00000288987, RPL37P18, CUL2, CREM, ZNF25, ZNF25-DT, ZNF33A, ZNF33B, LOC105378268, BMS1, HNRNPF, ZNF485, CAP1P2, PARGP1, TIMM23, TIMM23B-AGAP6, TIMM23B, PARG, ASAH2B, AL589794.2,
CISD1, UBE2D1, CDK1, NRBF2, AL133551.1, ENSG00000235645, C10orf105, ENSG00000289592, DNAJB12, NUDT13, USP54, BMS1P4-AGAP5, GLUD1P3, BMS1P4, ENSG00000290737, SEC24C, LOC124902453, ZNF503, ZNF503-AS2, AC010997.3, POLR3A, PPIF, ENSG00000280134, MINPP1, MIR4678,
ENSG00000286445, ANKRD22, HECTD2, CPEB3, MARCHF5, IDE, CEP55, FFAR4, BLNK, RRP12, AL355490.2, ANKRD2, ZFYVE27, R3HCC1L, PYROXD2, HPS1, HPS1-AS1, ENSG00000289758, GOT1, GOT1-DT, ENTPD7, AL133353.1, COX15, CUTC, ENSG00000285932,
KAZALD1-DT, FBXW4, AC010789.2, ARMH3, NFKB2, TRIM8, BORCS7, ENSG00000270316, AL358790.1, NT5C2, PDCD11, ATP5MK, ITPRIP, SMNDC1, SHOC2, BBIP1, ZDHHC6, VTI1A, TRUB1, SHTN1, AC023283.1, TIAL1, SEC23IP, C10orf88, LHPP,
FANK1, C10orf143, ENSG00000230098, ENSG00000289039, ENSG00000289633, IFITM2, ENSG00000288681, ANO9, RASSF7, LMNTD2, PHRF1, AP006621.4, RPLP2, PNPLA2, CTSD, OSBPL5, ZNF195, RHOG, TRIM22, TRIM3, RRP8, ILK, AC091564.2, PPFIBP2, TRIM66,
RPL27A, TMEM41B, ZNF143, ZNF143-AS1, RPL21P97, CTR9, LOC124902629, ENSG00000289919, ENSG00000255400, BTBD10, AC021269.3, PSMA1, ENSG00000256206, SAAL1, ENSG00000255254, SAA1, RNA5SP334, TSG101, ENSG00000289499, SPTY2D1, ENSG00000255270, FANCF, SVIP, AC006299.1, PRRG4,
LMO2, TRIM44, RAG1, TRAF6, ENSG00000280331, TTC17, AC087276.2, HSD17B12, ACCS, SLC35C1, ZNF408, ARHGAP1, DDB2, MADD, SLC39A13, SLC39A13-AS1, KBTBD4, NDUFS3, AGBL2, NUP160, ZDHHC5, MED19, TMX2, TMX2-CTNND1, SELENOH,
ENSG00000254732, LPXN, ZFP91, ENSG00000255073, FAM111A, FAM111A-DT, LOC100422399, TCN1, TMEM138, CYB561A3, TMEM216, TUT1, ENSG00000255508, SNORA57, CSKMT, ENSG00000255432, C11orf98, BSCL2, ZBTB3, TMEM179B, AP001160.3, STX5, STX5-DT, SLC3A2, MARK2,
TRPT1, NUDT22, FKBP2, LOC114841035, PPP1R14B, PPP1R14B-AS1, ESRRA, MEN1, ATG2A, CDCA5, ZFPL1, VPS51, ZNHIT2, AP003068.3, ENSG00000278952, MRPL49, FAU, SYVN1, CDC42EP2, TIGD3, ENSG00000289231, SLC25A45, NEAT1, ENSG00000278050, ENSG00000278144,
PCNX3, KAT5, CFL1, EFEMP2, BANF1, EIF1AD, RAB1B, BRMS1, RCE1, PC, SSH3, AP001885.2, POLD4, AP003419.2, ALDH3B1, TCIRG1, ENSG00000289908, C11orf24, LOC105369363, FADD, NUMA1, LRRC51, LRTOMT, ANAPC15, ARAP1,
FCHSD2, PAAF1, COA4, C2CD3, PPME1, PGM2L1, AP001372.1, POLD3, THAP12, GVQW3, EMSY, TSKU, TSKU-AS1, USP35, KCTD21, TENM4-AS1, PCF11, CCDC90B, ENSG00000255234, CREBZF, PICALM, HIKESHI, CTSC, LOC101929174, TAF1D,
BKGD, ENSG00000284057, MRE11, ANKRD49, FAM76B, CEP57, CCDC82, JRKL, BIRC2, ENSG00000288833, TMEM123, DCUN1D5, CASP4, ENSG00000289383, ENSG00000289465, ZC3H12C, CFAP68, FDXACB1, ENSG00000258529, PIH1D2, NKAPD1, TIMM8B, SDHD, ENSG00000255292, RBM7,
C11orf71, ENSG00000255663, NXPE2, PAFAH1B2, ENSG00000254678, CEP164, AP000892.1, AP001267.4, RPS25, TRAPPC4, ENSG00000283704, DPAGT1, ENSG00000289124, C2CD2L, TBCEL, HSPA8, AP000926.2, VWA5A, TMEM218, ENSG00000289631, FOXRED1, SRPRA, LINC02725, ARHGAP32, BARX2,
PRDM10, PRDM10-DT, SNX19, ITFG2, ITFG2-AS1, ENSG00000258325, AC005865.2, ENSG00000291189, RNU6-174P, ENSG00000242444, TIGAR, FERRY3, RAD51AP1, SCNN1A, TAPBPL, CD27-AS1, NCAPD2, MRPL51, GAPDH, NOP2, CHD4, ING4, AC125494.1, COPS7A, AC125494.3,
ENSG00000288814, USP5, C12orf57, RNU7-1, U47924.2, MIR200CHG, MIR141, MIR200C, C1RL, C1RL-AS1, KLRC1, MAGOHB, STYK1, BORCS5, LOH12CR2, LINC01559, RN7SKP134, H4C16, ARHGDIB, DERA, MGST1, RECQL, GOLT1B, CMAS, C2CD5,
ENSG00000250166, ITPR2, INTS13, FGFR1OP2, ERGIC2, LINC02387, YARS2, AC087588.3, PKP2, ALG10, ALG10B, CPNE8, PLEKHA8P1, ANO6, RPAP3, ENSG00000257433, RAPGEF3, SLC48A1, PFKM, ENSG00000269514, CACNB3, LMBR1L, TUBA1B, ENSG00000258017, TUBA1C,
ENSG00000258101, RACGAP1, COX14, AC074032.1, LIMA1, AC008121.2, ATG101, ENSG00000257137, LINC00592, KRT8, KRT18, EIF4B, TNS2, SLC61A1, PFDN5, ENSG00000288663, MAP3K12, CBX5, HNRNPA1, ENSG00000289154, ZNF385A, AC079313.2, CD63, CD63-AS1, ORMDL2,
SARNP, RPL41, ZC3H10, SMARCC2, AC073896.4, NABP2, CS, ENSG00000257303, NACA, STAT6, R3HDM2, R3HDM2-DT, DDIT3, LOC128125814, CTDSP2, KICS2, ENSG00000243024, RASSF3, RASSF3-AS1, HMGA2-AS1, LLPH, LLPH-DT, HELB, NTAN1P3, LINC02420,
NUP107, LOC100507250, BEST3, PTPRB, ZFC3H1, THAP2, ENSG00000198923, AC011611.2, BBS10, AC024909.1, DUSP6, AC010201.1, ENSG00000139323, GALNT4, ENSG00000270344, BTG1, ENSG00000245904, EEA1, LOC105369908, CEP83, CEP83-DT, ELK3, LINC02453, ACTR6, ENSG00000257489,
GOLGA2P5, SCYL2, DEPDC4, CHST11, APPL2, AC078874.1, AC079174.1, POLR3B, PWP1, PRDM4, FICD, LINC01498, ENSG00000257221, USP30, KCTD10, UBE3B, FAM222A, TCHP, ANKRD13A, ENSG00000280426, C12orf76, ENSG00000258210, PPP1CC, BRAP, ACAD10,
MAPKAPK5, MAPKAPK5-AS1, ENSG00000292259, RPL6, OAS1, RFC5, CCDC60, PRKAB1, PRKAB1-AS1, SRSF9, MLEC, RNF34, RHOF, LINC02985, VPS33A, ENSG00000256861, RSRC2, KNTC1, DENR, ENSG00000280138, OGFOD2, ABCB9, ENSG00000256028, SBNO1-AS1, SBNO1,
MIR8072, RILPL2, SNRNP35, TMED2, ENSG00000247373, DDX55, GTF2H3, EIF2B1, DNAH10, DHX37, BRI3BP, PUS1, ENSG00000255992, GOLGA3, ZNF605, LOC124903064, ZNF26, ZNF140, MPHOSPH8, SAP18, LOC124900339, MICU2, MIPEP, PCOTH, PARP4,
MTMR6, RNF6, AL138966.2, ENSG00000186184, POMP, ENSG00000289569, HMGB1, USPL1, ALOX5AP, ENSG00000270008, MRPS31, DGKH, AKAP11, TPT1, ENSG00000170919, AL138963.4, SUCLA2, NUDT15, MED4, FNDC3A, PHF11, RCBTB1, RNASEH2B, ENSG00000233672, WDFY2,
ENSG00000250299, ENSG00000273784, DIAPH3, DIAPH3-AS1, DIS3, PIBF1, COMMD6, CLN5, ENSG00000283208, ENSG00000225579, ENSG00000289878, RAP2A, AL442067.3, DOCK9, TM9SF2, ENSG00000280734, ENSG00000203441, ERCC5, ARGLU1, ENSG00000272274, CARS2, ING1, LAMP1, TEP1, PNP,
METTL17, HNRNPC, CHD8, METTL3, TRD-AS1, ENSG00000259003, ENSG00000259054, MMP14, LRP10, ACIN1, C14orf119, HOMEZ, NGDN, AP1G2, RNF31, PSME2, ENSG00000259529, CHMP4A, ENSG00000254692, HECTD1, AL352984.1, EAPP, BAZ1A-AS1, BAZ1A, SRP54,
ENSG00000258704, PPP2R3C, PRORP, ENSG00000258790, PAX9, SEC23A, SEC23A-AS1, TRAPPC6B, MIA2, FBXO33, LOC105370460, DORIP1, ENSG00000258633, MIS18BP1, RPL36AL, MGAT2, NEMF, ENSG00000214900, SOS2, DMAC2L, TMX1, RTRAF, LINC02331, GCH1, MAPK1IP1L,
FBXO34, FBXO34-AS1, TMEM260, AP5M1, EXOC5, JKAMP, L3HYPDH, PRKCH, HIF1A-AS3, PPP2R5E, ENSG00000261242, ESR2, AL161756.1, AL139022.2, FUT8, ENSG00000276116, PALS1, ATP6V1D, EIF2S1, ZFYVE26, ZFP36L1, ENSG00000289626, SRSF5, ENSG00000259033, COX16,
ADAM21, SYNJ2BP, SYNJ2BP-COX16, MAP3K9, DCAF4, ZFYVE1, MIDEAS, ZNF410, ABCD4, NEK9, AL049780.2, JDP2, ENSG00000259319, AHSA1, VIPAS39, SPTLC2, ALKBH1, SLIRP, SNW1, SLIRP-OT1, TDP1, EFCAB11, PSMC1, ENSG00000275198, CALM1,
PPP4R3A, GOLGA5, AL049839.3, ATG2B, GSKIP, BEGAIN, ENSG00000258404, LINC00239, ATP5MJ, CYFIP1, LINC02352, FMN1, EMC4, NOP10, NUTM1, MEIS2, THBS1, FSIP1, LOC105370941, AC020658.3, KNSTRN, RPUSD2, RAD51, RAD51-AS1, GCHFR,
VPS18, ENSG00000251161, INO80, PLA2G4B, EHD4, PLA2G4E-AS1, VPS39, ENSG00000261002, TMEM87A, GANC, HAUS2, LRRC57, ENSG00000285942, CCNDBP1, AC068724.1, LOC124903478, TUBGCP4, ZSCAN29, SERINC4, HYPK, MFAP1, WDR76, CTDSPL2, ENSG00000259595, SORD2P,
BLOC1S6, ENSG00000260170, SQOR, GALK2, COPS2, ENSG00000259467, SPPL2A, ENSG00000273674, SCG3, TMOD3, ENSG00000259709, RSL24D1, DNAAF4, DNAAF4-CCPG1, POLR2M, MIR2116, RPL21P117, GTF2A2, BNIP2, ENSG00000259238, ICE2, RORA-AS1, VPS13C, ENSG00000259251, LACTB,
RPS27L, AC007950.2, CSNK1G1, ZNF609, DPP8, SNAPC5, MIR4512, ZWILCH, RPL4, AAGAB, IQCH, PAQR5-DT, KIF23, KIF23-AS1, THAP10, LRRC49, ENSG00000260173, PKM, BBS4, HIGD2B, STOML1, UBL7, UBL7-DT, ARID3B, PRMT2IP,
MAN2C1, ENSG00000260274, SIN3A, SNUPN, FBXO22, ENSG00000278991, IDH3A, IREB2, PSMA4, BCL2A1, FAH, ABHD17C, TLNRD1, ENSG00000277782, RPS17, ENSG00000278013, ENSG00000284803, AP3B2, WDR73, SEC11A, ENSG00000291212, DET1, ENSG00000173867, FANCI, UNC45A,
RCCD1, ENSG00000258384, TTC23, LRRC28, MEF2A, TM2D3, ENSG00000289028, ENSG00000226942, MPG, LUC7L, RAB40C, WDR24, Z92544.2, AC009041.1, MRPS34, NOXO1, RAB26, TRAF7, SNORD60, SNHG19, ENSG00000281010, ECI1, RNPS1, ENSG00000260778, ENSG00000215154,
LOC652276, PRSS22, AC003965.2, PKMYT1, AC004233.3, AC108134.2, LINC00921, ENSG00000290183, ZNF263, TIGD7, ZNF75A, ZNF174, ZSCAN32, NAA60, LOC105371062, DNAJA3, ENSG00000260338, CLEC16A, ZC3H7A, GSPT1, PARN, BFAR, PDXDC1, NDE1, MARF1,
MIR484, LOC124903658, KNOP1, IQCK, REXO5, ERI2, ABCA15P, ENSG00000283421, METTL9, AC005632.3, POLR3E, COG7, LOC124903667, PALB2, DCTN5, LCMT1, LCMT1-AS1, KATNIP, GTF3C1, ENSG00000205534, MAZ, AC009133.2, ENSG00000280607, PAGR1, CDIPT,
CDIPTOSP, AC120114.2, SEZ6L2, ASPHD1, ALDOA, AC093512.1, TBC1D10B, SEPHS2, PRR14, FBRS, ENSG00000280211, ZNF629, MIR762HG, MIR4519, FBXL19, FBXL19-AS1, AC135050.5, ARMC5, AC026471.1, RUSF1, RUSF1-DT, PHKB, ITFG1, ABCC12, LONP2,
SIAH1, ADCY7, ENSG00000261190, AC009039.1, CHD9NB, AC109462.1, RSPRY1, PSME3IP1, ARL2BP, ADGRG1, KATNB1, ENSG00000260851, ENSG00000260650, E2F4, ELMO3, FBXL9P, TMEM208, ACD, PARD6A, PSMB10, AC020978.4, PLA2G15, SNTB2, NIP7, COG8,
CYB5B, NOB1, ENSG00000260156, VAC14, CMTR2, LOC102723786, LOC105371335, AP1G1, ATXN1L, DHX38, TXNL4B, MLKL, WDR59, ADAT1, SDR42E1, RN7SKP190, HSBP1, CDH13-AS2, ENSG00000288849, KLHDC4, ENSG00000260498, AC126696.1, CYBA, APRT, ZNF778,
ZNF778-DT, RPL13, ENSG00000200084, CHMP1A, SPATA33, VPS9D1, ZNF276, AC015853.2, YWHAE, RILP, WDR81, MIR22HG, ENSG00000279040, ZZEF1, CYB5D2, MYBBP1A, MED11, AC091153.4, ZFP3, ZFP3-DT, NUP88, RPAIN, DHX33, ENSG00000262099, DERL2,
MIS12, NLRP1, TXNDC17, KIAA0753, LOC122526780, ENSG00000215067, RNASEK, RNASEK-C17orf49, BACC1, SLC16A13, ACADVL, DLG4, PHF23, GABARAP, ENSG00000279641, ELP5, CTDNEP1, CLDN7, TNK1, TMEM102, ZBTB4, ENSG00000181222, TNFSF13, AC016876.3, CD68,
MPDU1, MPDU1-AS1, WRAP53, MIR4521, LINC00324, RNF222, USP43, AC118755.2, SCO1, ADPRM, ZNF18, ENSG00000289910, ELAC2, COX10, COX10-DT, UBB, AC022596.2, TRIM16L, TVP23B, ALDH3A2, AKAP10, SPECC1, POLDIP2, VMA12, ENSG00000258924,
SPAG5, ENSG00000227543, SUPT6H, SDF2, PHF12, SSH2, EFCAB5, GOSR1, TEFM, NF1, MIR4733HG, UTP6, PSMD11, SLFN5, AC022916.1, ACACA, TADA2A, DUSP14, ENSG00000289110, SYNRG, AC243585.2, LOC100287808, PCGF2, CWC25, MIR4727,
RPL23, SNORA21, STARD3, ERBB2, PGAP3, MIEN1, LOC105371773, CCR7, SMARCE1, AC073508.3, KRT10-AS1, KRT15, LINC00974, ODAD4, RAB5C, ENSG00000267261, ENSG00000267658, NAGLU, ENSG00000266929, HSD17B1-AS1, COASY, MLX, BECN1, PSME3, MIR6781,
RPL27, RND2, BRCA1, NBR2, TMEM106A, LINC00910, ENSG00000288909, DHX8, ETV4, TMEM101, G6PC3, TMUB2, ASB16-AS1, ATXN7L3, ATXN7L3-AS1, GRN, EFTUD2, DNAAF19, KIF18B, ENSG00000267334, HEXIM1, AC142472.1, ARHGAP27, PLEKHM1, KANSL1,
KANSL1-AS1, GOSR2, ENSG00000261886, ENSG00000262633, ENSG00000262879, KPNB1, KPNB1-DT, OSBPL7, LRRC46, MRPL10, AC018521.3, SP2, ENSG00000264920, PNPO, ENSG00000234494, CDK5RAP3, UBE2Z, ENSG00000248278, SNF8, ENSG00000289021, LRRC59, EPN3, ANKRD40CL, MIR8059, LOC101927557,
MRPS23, CUEDC1, SRSF1, ENSG00000266086, ENSG00000279069, SUPT4H1, RNF43, ENSG00000285897, MTMR4, ENSG00000289147, SMG8, DHX40, CLTC, AC091271.1, RNU6-450P, LINC02875, METTL2A, TACO1, STRADA, PSMC5, FTSJ3, MILR1, POLG2, ARHGAP27P1-BPTFP1-KPNA2P3, MIR6080,
ENSG00000291117, PSMD12, ENSG00000279361, NOL11, KCNJ2, KCNJ2-AS1, ENSG00000227036, SLC39A11, RPL38, NAT9, SLC38A12, SLC16A5, GRB2, ENSG00000265342, LLGL2, RECQL5, SAP30BP, SAP30BP-AS1, H3-3B, UNK, MIR4738, ACOX1, TEN1, TEN1-CDK3, EXOC7,
ST6GALNAC1, MFSD11, SRSF2, MGAT5B, SEC14L1, SNHG20, SCARNA16, MIR6516, SEPTIN9, CYTH1, ENDOV, RNF213-AS1, TEPSIN, NDUFAF8, SLC16A3, SECTM1, NARF, NARF-AS2, THOC1, ENSG00000263884, MYL12A, AP005329.3, TGIF1, ENSG00000262001, ZBTB14,
NDUFV2, ENSG00000265257, ENSG00000288939, NAPG, CHMP1B, GNAL, AP005137.2, CEP76, PSMG2, PTPN2, CEP192, ENSG00000266969, RNMT, MIMS1, ESCO1, SNRPD1, MIR133A1, NPC1, SS18, TRAPPC8, AC009831.1, DTNA, ZNF24, RMP24, ENSG00000278986,
ELP2, SLC39A6, ENSG00000288917, PIK3C3, HDHD2, ENSG00000279629, SMAD7, C18orf32, AC100778.3, MIR1539, ENSG00000267591, CFAP53, MBD1, POLI, ENSG00000277324, RAB27B, NARS1, SERPINB7, CNDP2, ZNF236, ZNF236-DT, CTDP1, CTDP1-DT, AC068473.5, PARD6G-AS1,
PLPP2, POLRMT, TMEM259, FAM174C, NDUFS7, RPS15, UQCR11, ENSG00000267059, AC005256.1, AC012615.1, MKNK2, SPPL2B, LSM7, FZR1, MRPL54, DAPK3, SIRT6, ANKRD24, STAP2, ENSG00000290068, TICAM1, FUT3, GTF2F1, ENSG00000214347, MIR6790,
SLC25A23, CRB3, TRIP10, GPR108, ZNF557, MBD3L3, STXBP2, AC008763.1, RAB11B, MIR4999, RAB11B-AS1, ZNF414, ENSG00000267986, ZNF317, ZNF266, ENSG00000287275, ENSG00000291231, ENSG00000196605, UBL5, TYK2, CDC37, MIR1181, PDE4A, KRI1, ILF3,
ILF3-DT, DNM2, MIR638, YIPF2, TIMM29, ENSG00000267174, RAB3D, TMEM205, CCDC159, PRKCSH, ODAD3, ZNF823, ZNF700, ENSG00000267179, ZNF799, ENSG00000268744, ENSG00000196826, ZNF564, ZNF791, ZNF490, DHPS, ENSG00000285589, MIR5684, JUNB, AC018761.2,
TRMT1, IER2, YJU2B, C19orf53, AC008686.1, ASF1B, ADGRL1-AS1, NDUFB7, ADGRE3, ZNF333, EPHX3, AC005785.1, HSH2D, CHERP, AC008764.6, SLC35E1, LOC105372295, TMEM38A, SMIM7, ENSG00000268790, NR2F6, ANO8, GTPBP3, B3GNT3, ENSG00000273654,
PIK3R2, ENSG00000268173, ENSG00000269145, ELL, KXD1, UBA52, ZNF101, ENSG00000266904, ZNF56P, ZNF506, ENSG00000267581, ZNF737, DPY19L3, DPY19L3-DT, ENSG00000267611, GPATCH1, ZNF302, SCGB2B2, ENSG00000279329, ZNF599, ZNF792, FXYD3, LSR, ENSG00000289845, ENSG00000288731,
ENSG00000289246, COX6B1, LIN37, SDHAF1, ZFP14, ZNF461, ZNF790, ZNF585A, ZNF585B, ZNF383, ZNF875, SPINT2, KCNK6, PSMD8, TSLIG3C, HNRNPL, SIRT2, NFKBIB, PAF1, MED29, MIR4530, PLEKHG2, SUPT5H, ENSG00000187534, ZNF546,
ZNF780A, AC005614.1, ENSG00000269749, COQ8B, SNRPA, ACTMAP, CYP2T1P, CCDC97, LOC105372401, EXOSC5, BCKDHA, DMAC2, ARHGEF1, ENSG00000213904, CEACAM1, ZNF223, ZNF225-AS1, ZNF225, ZNF226, AC138470.2, ZNF112, CLPTM1, ERCC1, EML2, MIR330,
EML2-AS1, ENSG00000279407, FBXO46, SYMPK, NANOS2, CCDC61, HIF3A, CALM3, PPP5D1P, PRKD2, SLC1A5, ZC3H4, MIR3191, BBC3, LOC124904731, CARD8, CARD8-AS1, ODAD1, GRWD1, SACK1E, SPHK2, RPL18, GYS1, RUVBL2, RPL13A,
RPS11, BCL2L12, IRF3, AP2A1, TBC1D17, AKT1S1, VRK3, ZNF473, NR1H2, JOSD2, KLKP1, CTU1, ZNF841, ZNF616, ZNF836, ENSG00000267827, AC010320.1, ZNF766, ZNF480, AC010320.3, ZNF610, ZNF880, ZNF808, ZNF83, ZNF611,
ZNF28, ZNF468, ZNF320, ZNF321P, ZNF816, ZNF816-ZNF321P, ENSG00000291131, ZNF845, ZNF765, ZNF761, TPM3P9, ZNF331, MYADM, PRPF31, TFPT, TMC4, LENG8, LENG8-AS1, EPS8L1, AC010327.8, PPP1R12C, PTPRH, RPL28, ZNF579, ZNF524,
FIZ1, ZNF581, U2AF2, ZNF470, ZNF470-DT, ZNF264, ZNF304, AC005261.2, ZNF547, TRAPPC2B, ENSG00000268133, ZNF419, ENSG00000268107, ZNF773, ZNF211, ENSG00000268750, ZNF587B, ZNF256, ZNF606-AS1, LOC124904784, ZNF274, ERVK3-1, ZNF497, ENSG00000252211, ENSG00000268230,
ENSG00000269054, ZNF132, ENSG00000269473, ZNF324, ZNF446, AC012313.7, SLC27A5, AC012313.9, CHMP2A, ENSG00000267858, MZF1, RPL23AP79, RNASEH1, RNASEH1-DT, ENSG00000286905, RPS7, LOC124907726, ID2, ADAM17, ENSG00000271855, TAF1B, AC092687.2, FLJ33534, CIMIP5, SLC66A3,
E2F6, NBAS, LDAH, ENSG00000235497, SF3B6, FAM228B, PPM1G, ZNF512, ENSG00000259080, CCDC121, GPN1, ENSG00000277035, CLIP4, YPEL5, MEMO1, SLC30A6, SLC30A6-DT, BIRC6, HEATR5B, GPATCH11, NDUFAF7, CEBPZ, GALM, SRSF7, GEMIN6,
SOS1, THUMPD2, ENSG00000289082, THADA, PPM1B, ENSG00000273106, ENSG00000285542, PREPL, CAMKMT, PRKCE, ENSG00000228481, RHOQ, ATP6V1E2, CRIPT, PIGF, TTC7A, MCFD2, FBXO11, LOC100506235, FOXN2, PPP1R21, ENSG00000272663, ACYP2, ENSG00000289065, RTN4,
RPS27A, CLHC1, MTIF2, FANCL, AC007250.1, RNU6-612P, MDH1, WDPCP, UGP2, ENSG00000289943, ENSG00000288932, AFTPH, ENSG00000260101, MEIS1, PPP3R1, AC017083.1, ANXA4, C2orf42, CCT7, STAMBP, DGUOK, MTHFD2, INO80B, INO80B-WBP1, MRPL53,
AUP1, HTRA2, POLE4, AC062037.3, POLR1A, PTCD3, CHMP3, TMEM127, CIAO1, MITD1, MRPL30, RPL31, AC016738.1, SLC67A2, TMEM182, SEPTIN10, SOWAHC, ACOXL-AS1, AC017002.6, AC093675.1, POLR1B, SLC35F5, DDX18, DBI, C2orf76,
EPB41L5, RALB, ENSG00000265451, RNU4ATAC, CLASP1, NIFK-AS1, SFT2D3, VMA22, IMP4, GPR39, CCNT2, ENSG00000224043, RAB3GAP1, UBXN4, ORC4, MBD5, GPD2, PKP4, MARCHF7, AC009961.1, ITGB6, RBMS1, MIR4785, TANK, ENSG00000224467,
PSMD14-DT, PSMD14, B3GALT1, AC073050.1, NOSTRIN, FASTKD1, GAD1, AC007405.2, DYNC1I2, SP3, ENSG00000289296, GPR155, ENSG00000226853, NFE2L2, AC079305.1, RBM45, ZC3H15, TFPI, GULP1, HIBCH, INPP1, DNAH7, GTF3C3, COQ10B, HSPD1,
MOB4, TYW5, MAIP1, BZW1, BZW1-AS1, NIF3L1, PPIL3, ORC2, ENSG00000183308, NDUFB3, HYCC2, CFLAR, CASP8, SUMO1, FAM117B, CARF, WDR12, NDUFS1, EEF1B2, KLF7, MIR7845, ENSG00000223725, CREB1, RPE, XRCC5,
RPL37A, RPL37A-DT, AAMP, PNKD, TMBIM1, CNPPD1, ENSG00000290093, STK16, GLB1L, STK11IP, RHBDD1, ENSG00000290086, MFF, MFF-DT, TRIP12, FBXO36, PTMA, ENSG00000289018, EIF4E2, TIGD1, MIR5001, AC124861.1, MTERF4, ENSG00000289253, HDLBP
